Organism: Homo sapiens
Source: Harmonizome dataset Kinase Library Serine Threonine Kinome Atlas
Set type: kinase
Association: substrate-kinase associations from high-thorughput phosphoproteomics data
Measurement: protein phosphorylation by PSPA

Genes (100):
IRS4, USP24, FMNL1, EPN1, ZCCHC8, RBM15, ARHGEF40, DNM3, COL7A1, FOXL2, MAP3K6, INPPL1, SUV39H1, MAP7D2, UBE2S, CRY2, ARHGEF18, KMT2B, PLCH1, CACNA1H, HADHA, PERM1, EHBP1, KCNB1, TAOK2,
TANC2, MAGI3, SNAPIN, ZMYM3, ADD3, ADD2, STMN1, PDS5B, RSBN1L, SEC62, VGLL4, CNOT10, SLC41A1, ATP2B1, PRKAG2, E2F4, NKX2-4, PAK4, FAM178B, VASH1, CCDC97, GAREM1, PRR11, LENG8, PHIP,
ILF3, ZNF335, KIAA1217, EMILIN1, DDX24, BCOR, KRI1, PROSER3, NIPBL, BUD13, RB1, MAP4, DNLZ, PTHLH, MGA, XRCC1, SIPA1L1, NHSL3, H1-4, NCOA2, USP6NL, GSTA1, GSTA2, GSTA3, RSL1D1,
SRRM2, THEMIS, FNDC3A, BEGAIN, NOP9, CAMSAP2, SPEG, UBE2I, PELP1, PKN3, CIC, DMWD, BRAF, PPP1R12C, RSBN1, COIL, MBOAT7, CASS4, TAF4, HDLBP, ZNF385A, TNRC18, PPP1R3D, VPS37D, MKI67

Set: CDK1
cyclin-dependent kinase 1. The protein encoded by this gene is a member of the Ser/Thr protein kinase family. This protein is a catalytic subunit of the highly conserved protein kinase complex known as M-phase promoting factor (MPF), which is essential for G1/S and G2/M phase transitions of eukaryotic cell cycle. Mitotic cyclins stably associate with this protein and function as regulatory subunits. The kinase activity of this protein is controlled by cyclin accumulation and destruction through the cell cycle. The phosphorylation and dephosphorylation of this protein also play important regulatory roles in cell cycle control. Alternatively spliced transcript variants encoding different isoforms have been found for this gene. [provided by RefSeq, Mar 2009] (NCBI Entrez Gene Database, 983)
